GO term: protein serine/threonine phosphatase inhibitor activity
Species: Schizosaccharomyces pombe
Database: Gene Ontology annotations
Description: Binds to and stops, prevents or reduces the activity of a serine/threonine protein phosphatase, an enzyme that catalyzes the reaction: protein serine/threonine phosphate + H2O = protein serine/threonine + phosphate.
Identifier: GO:0004865
Parent terms: is a protein phosphatase inhibitor activity
Aspect: molecular function
Evidence codes: IBA biological aspect of ancestor; IDA direct assay; IEA electronic annotation

Genes annotated directly (4):
- sds23 (protein sds23): enables, IDA (has input ppe1) PMID:19371376; IBA
- ice2 (family protein ICE2): enables, IBA
- igo1 (serine/threonine protein phosphatase inhibitor Igo1): enables, IDA (has input ppa2; part of positive regulation of G2/M transition of mitotic cell cycle involved in cellular response to nitrogen starvation) PMID:26776736
- SPOM_SPAC6B12.13 (protein phosphatase inhibitor): enables, IEA
